Gene set: PMC5331692-13045 2017 431 MOESM2 ESM.docx-0-AKT1 AKT1
Species: Homo sapiens
Database: Enrichr library Rummagene kinases
Study: PMC5331692
Set type: gene sets mined from supplementary tables of open-access papers
Resource: https://rummagene.com/

Genes (9):
- ABCB1 (ATP binding cassette subfamily B member 1)
- CALR (calreticulin)
- CYLD (CYLD lysine 63 deubiquitinase)
- ECT2L (epithelial cell transforming 2 like)
- SF1 (splicing factor 1)
- FANCC (FA complementation group C)
- MAFB (MAF bZIP transcription factor B)
- WT1 (WT1 transcription factor)
- PRPF40B (pre-mRNA processing factor 40B)
